Organism: Caenorhabditis elegans
Source: GTRD 18.06
Method: at least one ChIP-seq meta-cluster of the factor in the promoter, -1000 to +100 bp from the transcription start site

Bound genes (32):
B0334.12, C04A11.t1, cyc-2.1, F44E5.4, F44E5.5, F58G1.11, K01G5.10, K11H12.12, K11H12.13, K11H12.8, mrps-28, rpl-15, rpl-18A, rpl-3, rpl-35, sre-23, sup-6, T03F7.14, T03F7.8, T06C12.16, T19B4.8, T19B4.9, tasp-1, twk-5, W03C9.9,
Y17G9B.5, Y23H5B.10, Y23H5B.7, Y43F8C.22, ZK265.10, ZK994.7, ZK994.t2

Factor: Y5F2A.4 (C2H2-type domain-containing protein)
